immunodeficiency 9
Mus musculus, Alliance of Genome Resources disease annotations

A T cell deficiency characterized by early onset of recurrent infections due to defective T-cell activation, ectodermal dysplasia, and congenital myopathy that has material basis in homozygous or compound heterozygous mutation in the ORAI1 gene, which encodes a subunit of the plasma membrane calcium channel CRAC, on chromosome 12q24.31.

Identifier: DOID:0111976
Synonyms: CID due to ORAI1 deficiency; combined immunodeficiency due to ORAI1 deficiency; IMD9; immune dysfunction with T-cell inactivation due to calcium entry defect 1
Parent terms: is a autosomal recessive disease; is a T cell deficiency; is a severe combined immunodeficiency
Evidence codes: IEA electronic annotation

Associated genes (1):
- Orai1 (ORAI calcium release-activated calcium modulator 1): implicated via orthology, IEA based on ORAI1 (Hsa)
